Organism: Macaca mulatta
Source: Gene Ontology annotations
Aspect: molecular function
Evidence codes: IBA biological aspect of ancestor; IEA electronic annotation

Genes annotated directly (3):
- BICD2 (BICD cargo adaptor 2): enables, IEA; IBA
- DYNC1H1: enables, IEA; IBA
- DYNC2H1: enables, IEA; IBA

Genes annotated directly: enables, IBA (8):
HOOK1, CCDC88B, CCDC88A, HOOK3, HOOK2, RILPL2, CCDC88C, RILPL1

Genes annotated directly: enables, IBA; IEA (9):
- DNAH6
- DNAH7
- DNAH9
- DNAH2
- DNHD1
- DNAH1
- DNAH3
- DNAH8
- DNAH5

Genes annotated directly: enables, IEA (4):
- DNAH10
- DNAH12
- RAB11A (RAB11A, member RAS oncogene family)
- RAB11FIP3 (RAB11 family interacting protein 3)

GO term: dynein light intermediate chain binding
Binding to a light intermediate chain of the dynein complex.
Identifier: GO:0051959
Parent terms: is a protein binding
